alanyl-tRNA aminoacylation
Danio rerio, Gene Ontology annotations

The process of coupling alanine to alanyl-tRNA, catalyzed by alanyl-tRNA synthetase. The alanyl-tRNA synthetase is a class-II synthetases. The activated amino acid is transferred to the 3'-OH group of an alanine accetping tRNA.

Identifier: GO:0006419
Parent terms: is a tRNA aminoacylation for protein translation
Child terms with annotated genes: mitochondrial alanyl-tRNA aminoacylation (2)
Aspect: biological process
Evidence codes: IEA electronic annotation

Genes annotated directly (2):
- aars1 (alanyl-tRNA synthetase 1): involved in, IEA
- aars2 (alanyl-tRNA synthetase 2, mitochondrial (putative)): involved in, IEA

Further genes annotated to more specific terms (1):
- gtpbp3 (GTP binding protein 3, mitochondrial)
